GO term: DNA damage sensor activity
Species: Dictyostelium discoideum
Database: Gene Ontology annotations
Description: A molecule that recognises toxic DNA structures, for example, double-strand breaks or collapsed replication forks, and initiates a signaling response.
Identifier: GO:0140612
Synonyms: DNA damage sensing activity
Parent terms: is a molecular sensor activity
Child terms with annotated genes: ATP-dependent DNA damage sensor activity (16)
Aspect: molecular function
Evidence codes: IBA biological aspect of ancestor; IDA direct assay

Genes annotated directly (2):
- rad4 (DNA repair protein Rad4 family protein): enables, IBA
- DDB_G0293866 (hypothetical protein): enables, IDA PMID:27587838

Further genes annotated to more specific terms (16):
- DDB_G0273139 (hypothetical protein)
- DDB_G0273611 (hypothetical protein)
- DDB_G0274901 (hypothetical protein)
- DDB_G0284507 (hypothetical protein)
- DDB_G0285287 (hypothetical protein)
- mlh1 (MutL DNA mismatch repair protein)
- mlh3 (MutL DNA mismatch repair protein)
- msh1 (DNA mismatch repair protein)
- msh2 (DNA mismatch repair protein)
- msh3 (DNA mismatch repair protein)
- msh4 (DNA mismatch repair protein)
- msh5 (DNA mismatch repair protein)
- msh6 (DNA mismatch repair protein)
- pms1 (MutL DNA mismatch repair protein)
- recA (DNA recombination protein)
- xrcc3 (AAA ATPase domain-containing protein)
